Phenotype: Diabetic ketoacidosis
Species: Homo sapiens
Database: Human Phenotype Ontology gene annotations
Description: A type of diabetic metabolic abnormality with an accumulation of ketone bodies.
Identifier: HP:0001953
Synonyms: Diabetic ketosis
Parent terms: is a Diabetes mellitus; is a Ketoacidosis

Genes with this phenotype in their diseases (21):
- KCNJ11 (potassium inwardly rectifying channel subfamily J member 11): MODY (ORPHA:552); Transient neonatal diabetes mellitus (ORPHA:99886, very rare)
- ZFP57 (ZFP57 zinc finger protein): Transient neonatal diabetes mellitus (ORPHA:99886, very rare)
- HNF1A (HNF1 homeobox A): MODY (ORPHA:552)
- HYMAI (hydatidiform mole associated and imprinted): Transient neonatal diabetes mellitus (ORPHA:99886, very rare)
- APPL1 (adaptor protein, phosphotyrosine interacting with PH domain and leucine zipper 1): MODY (ORPHA:552)
- INSR (insulin receptor): Rabson-Mendenhall syndrome (OMIM:262190); Rabson-Mendenhall syndrome (ORPHA:769, occasional)
- FXN (frataxin): Friedreich ataxia 2 (OMIM:601992)
- CEL (carboxyl ester lipase): MODY (ORPHA:552)
- KLF11 (KLF transcription factor 11): MODY (ORPHA:552)
- ABCC8 (ATP binding cassette subfamily C member 8): MODY (ORPHA:552); Transient neonatal diabetes mellitus (ORPHA:99886, very rare)
- BLK (BLK proto-oncogene, Src family tyrosine kinase): MODY (ORPHA:552)
- NEUROD1 (neuronal differentiation 1): MODY (ORPHA:552)
- SLC12A3 (solute carrier family 12 member 3): Gitelman syndrome (ORPHA:358, very rare)
- INS (insulin): MODY (ORPHA:552); diabetes mellitus, permanent neonatal 4 (OMIM:618858); maturity-onset diabetes of the young type 10 (OMIM:613370)
- CIDEC (cell death inducing DFFA like effector c): CIDEC-related familial partial lipodystrophy (OMIM:615238, 1/1)
- GCK (glucokinase): MODY (ORPHA:552)
- PDX1 (pancreatic and duodenal homeobox 1): MODY (ORPHA:552)
- PAX4 (paired box 4): MODY (ORPHA:552)
- HNF4A (hepatocyte nuclear factor 4 alpha): MODY (ORPHA:552)
- PLAGL1 (PLAG1 like zinc finger 1): Transient neonatal diabetes mellitus (ORPHA:99886, very rare)
- CLCNKB (chloride voltage-gated channel Kb): Gitelman syndrome (ORPHA:358, very rare)

Genes in whose patients this phenotype was looked for and not seen (1):
- ABCC8 : maturity-onset diabetes of the young type 12 (OMIM:621196, 0/3)
